Gene set: Presynaptic function of Kainate receptors
Species: Homo sapiens
Database: Harmonizome dataset Reactome Pathways 2024
Link: https://reactome.org/PathwayBrowser/#/R-HSA-500657
Set type: pathway
Association: protein-pathway associations from curated pathways
Measurement: association by literature curation

Genes (21):
GNB1, GNB2, GNB3, GNB4, GNB5, GNG10, GNG11, GNG12, GNG13, GNG2, GNG3, GNG4, GNG5, GNG7, GNG8, GNGT1, GNGT2, GRIK3, PLCB1, PLCB2, PLCB3
